# MAP3K9 (mitogen-activated protein kinase kinase kinase 9)

Organism: Homo sapiens
Source: KEA3, HIPPIE library
Content: binding partners from HIPPIE

Interacting proteins (7):
- H2BC21 (H2B clustered histone 21)
- HSP90AA1 (heat shock protein 90 alpha family class A member 1)
- HSP90AB1 (heat shock protein 90 alpha family class B member 1)
- MAP3K9 (mitogen-activated protein kinase kinase kinase 9)
- RNF123 (ring finger protein 123)
- SEPTIN7 (septin 7)
- SH3RF1 (SH3 domain containing ring finger 1)
